Pathway: interleukin-6 signaling pathway
Species: Rattus norvegicus
Database: Rat Genome Database Pathway Ontology annotations
Description: Interleukin-6 signaling is involved in a wide range of biological processes such as immune regulation, inflammation, hematopoiesis and oncogenesis. A signal transducer common to all family members, gp130 activates Jak-Stat and Raf/Mek/Erk signaling pathways.
Identifier: PW:0000516
Synonyms: Il-6 signaling pathway
Parent terms: is a interleukin-6 family mediated signaling pathway; is a pro-inflammatory cytokine mediated pathway
Evidence codes: IDA direct assay; IMP mutant phenotype; ISO sequence orthology

Genes annotated directly (14):
- Ptpn11 (protein tyrosine phosphatase, non-receptor type 11): ISO from PID; ISO PMID:22029668
- Sos2 (SOS Ras/Rho guanine nucleotide exchange factor 2): ISO PMID:22029668
- Stat1 (signal transducer and activator of transcription 1): ISO from PID; ISO PMID:21881215; ISO PMID:22029668
- Jak2 (Janus kinase 2): ISO from PID; ISO PMID:21881215
- Adam17 (ADAM metallopeptidase domain 17): ISO PMID:21145125; ISO PMID:22029668
- Il6st (interleukin 6 cytokine family signal transducer): IMP PMID:18280048; ISO from PID; ISO PMID:21881215; 1 more
- Adam10 (ADAM metallopeptidase domain 10): ISO PMID:21145125
- Tyk2 (tyrosine kinase 2): ISO from PID; ISO PMID:21881215
- Jak1 (Janus kinase 1): ISO from PID; ISO PMID:21881215
- Sos1 (SOS Ras/Rac guanine nucleotide exchange factor 1): ISO from PID; ISO PMID:22029668; ISO PMID:9815779
- Grb2 (growth factor receptor bound protein 2): ISO from PID; ISO PMID:22029668
- Stat3 (signal transducer and activator of transcription 3): ISO from PID; ISO PMID:21881215; ISO PMID:22029668
- Il6 (interleukin 6): IDA PMID:23825534; ISO from PID; ISO PMID:12773095; 3 more
- Il6r (interleukin 6 receptor): ISO from PID; ISO PMID:21881215; ISO PMID:22029668

Genes annotated directly: ISO from PID (34):
- A2m (alpha-2-macroglobulin)
- Akt1 (AKT serine/threonine kinase 1)
- Cebpb (CCAAT/enhancer binding protein beta)
- Cebpd (CCAAT/enhancer binding protein delta)
- Crp (C-reactive protein)
- Fgg (fibrinogen gamma chain)
- Fos (Fos proto-oncogene, AP-1 transcription factor subunit)
- Foxo1 (forkhead box O1)
- Gab1 (GRB2-associated binding protein 1)
- Gab2 (GRB2-associated binding protein 2)
- Hck (HCK proto-oncogene, Src family tyrosine kinase)
- Hsp90b1 (heat shock protein 90 beta family member 1)
- Irf1 (interferon regulatory factor 1)
- Jun (Jun proto-oncogene, AP-1 transcription factor subunit)
- Junb (JunB proto-oncogene, AP-1 transcription factor subunit)
- Lbp (lipopolysaccharide binding protein)
- Lmo4 (LIM domain only 4)
- Map2k4 (mitogen activated protein kinase kinase 4)
- Map2k6 (mitogen-activated protein kinase kinase 6)
- Mapk11 (mitogen-activated protein kinase 11)
- Mapk14 (mitogen activated protein kinase 14)
- Mcl1 (MCL1 apoptosis regulator, BCL2 family member)
- Mitf (melanocyte inducing transcription factor)
- Myc (MYC proto-oncogene, bHLH transcription factor)
- Pias1 (protein inhibitor of activated STAT, 1)
- Pias3 (protein inhibitor of activated STAT, 3)
- Pik3ca (phosphatidylinositol-4,5-bisphosphate 3-kinase, catalytic subunit alpha)
- Pik3r1 (phosphoinositide-3-kinase regulatory subunit 1)
- Prkcd (protein kinase C, delta)
- Rac1 (Rac family small GTPase 1)
- Socs3 (suppressor of cytokine signaling 3)
- Timp1 (TIMP metallopeptidase inhibitor 1)
- Tnfsf11 (TNF superfamily member 11)
- Vav1 (vav guanine nucleotide exchange factor 1)
